Organism: Homo sapiens
Source: Harmonizome dataset GO Molecular Function Annotations 2015
Set type: molecular function

Genes (12):
- CITED1 (Cbp/p300 interacting transactivator with ED-rich tail 1)
- FOXH1 (forkhead box H1)
- GATA4 (GATA binding protein 4)
- PAX6 (paired box 6)
- SMAD1 (SMAD family member 1)
- SMAD2 (SMAD family member 2)
- SMAD3 (SMAD family member 3)
- SMAD6 (SMAD family member 6)
- TGIF1 (TGFB induced factor homeobox 1)
- TRIM33 (tripartite motif containing 33)
- USP9X (ubiquitin specific peptidase 9 X-linked)
- USP9Y (ubiquitin specific peptidase 9 Y-linked)

Gene set: co-smad binding
Interacting selectively and non-covalently with a common mediator SMAD signaling protein. (Gene Ontology, GO_0070410)
Link: http://amigo.geneontology.org/amigo/term/GO:0070410
